Organism: Pseudomonas aeruginosa PAO1
Source: Gene Ontology annotations
Aspect: biological process
Evidence codes: IBA biological aspect of ancestor; IEA electronic annotation

Genes annotated directly (2):
- catB (muconate cycloisomerase I): involved in, IBA
- ubiE: involved in, IEA

GO term: menaquinone biosynthetic process
The chemical reactions and pathways resulting in the formation of any of the menaquinones. Structurally, menaquinones consist of a methylated naphthoquinone ring structure and side chains composed of a variable number of unsaturated isoprenoid residues. Menaquinones that have vitamin K activity and are known as vitamin K2.
Identifier: GO:0009234
Synonyms: menaquinone anabolism; menaquinone biosynthesis; menaquinone formation; menaquinone synthesis; menatetrenone biosynthesis; menatetrenone biosynthetic process
Parent terms: is a menaquinone metabolic process; is a ketone biosynthetic process
